Transcription factor: ZSCAN10 (zinc finger and SCAN domain containing 10)
Species: Homo sapiens
Database: ChEA3 tissue library, hematopoietic
Content: genes co-expressed with the factor in samples of this tissue

Co-expressed genes (300):
PROM2, OPA3, FBXL8, MOGAT3, PRKN, HMGB1P39, PHYHD1, DRAXIN, NKD1, GGT6, NPFFR1, TSLIG3C, AL049794.1, SSTR2, SLC29A4, SAMD5, SLC28A2, SCYL3, CTD-2501B8.1, IQANK1, PDE4C, PIGR, TCF23, TACC2, GUCA1C,
MYH7B, ZNF843, PLA2G4C, GLB1L3, HAP1, LDHAL6A, SYNE4, RP1-34L19.1, TMEM130, MOBP, RPL12P3, AC013442.1, RPS3AP26, CHST6, MTND5P4, YWHAQP5, ADAM29, SULT2A1, AC079250.1, FFAR4, KSR2, STMND1, HAMP, SUSD2, CA5A,
SLC25A42, TIPE3, ZNF382, TLCD2, P2RX5-TAX1BP3, AARD, PRR27, Z97634.3, TFAP4, ARHGEF4, RP11-58E21.1, ST8SIA1, HES2, RAB42, SIM2, RP11-494M8.1, RP11-2I17.1, APOC4, PRSS27, PLPP2, EEF1A1P9, DSTNP1, PCDHB1, SYNPO2L, CTC-543D15.1,
TYRO3, RP11-484L7.1, PCDHA5, TRIM43CP, FLJ42102, SLC25A45, POPDC1, FUT2, TMEM67, RP11-627K11.1, CHST5, TSPAN10, EEF1A1P8, TMC7, NDE1P2, LRTM1, SCIN, MOCS3, OPRD1, FITM2, SLC7A14, ATP6V0D2, SLC51A, ZNF970P, USHBP1,
RP11-175B9.3, CDON, ITIH5, EEF1A1P19, CCDC27, ZNF688, NAP1L6P, CFAP221, NRXN3, CCDC40, OLA1P3, AL365202.1, SLC1A6, ARPIN, AC073065.3, CFAP74, LGI1, CA6, NPHP1, RP11-15G8.1, MAPT, SLC30A2, CDNF, ZNF479, ADRB3,
CTD-2192J16.15, FER1L4, ZNF713, RP11-307A17.2, RPS3AP5, CCDC198, LRRC36, RP11-50D9.1, BMPR1A, ZNF969P, MCMDC2, ASGR1, AC009967.3, FAM30B, RPL13AP20, ALDH1L1, HNRNPH1, PRR19, AS3MT, RGS9, TRPV3, CTD-2521M24.4, PLXNA3, SLC24A2, RP11-253E3.1,
RP1-278E11.3, LASP1NB, AC016712.1, C3orf70, DFFB, LRRC74BNL, DNAL1, HUNK, SCRG1, RERG, FGD5P1, IPO7P1, MYO15A, GTF2IRD1, DENND2C, A1BG, NANOG, SETP5, FAM3A, RBFOX3, DMC1, CAMK2B, APOC1P1, ESR2, DENND2A,
RP1-296G17.3, LRRC74B, GTF2H5, PDLIM3, LEP, ZNF716, RPL15P3, DACT3, FFAR2, EEF1A1P6, CHRNB4, RPL7AP66, ZNF793, RP11-229P13.2, RP11-492M23.2, GJC1, IPO5P1, GTF2IP7, PGBD5, RP11-354K4.1, CYP1A2, DISP2, RPL21P119, ZDHHC8BP, ONECUT3,
FLCN, CFTR, HERC2P5, MKRN9P, SLC19A4P, KCTD19, MAS1, IGHVII-23-1, CIBAR1P2, HERC2P8, RPS3AP6, EEF1A1P13, RP11-820K3.3, IGSF1, FLT3LG, FER1L5, CEACAM19, ASB18, INSYN1, RP11-473P24.2, RP11-355O1.7, ANKS1B, SYP, AL354828.2, SHE,
DNAJC18, COX11P1, AC006386.1, AC012005.1, SCN3B, RP11-16F15.2, BHMT2, TRMT10B, SRGAP3, TMEM213, CYP3A43, MIR9-1HG, RBM22P2, RP11-382D8.5, FBXO27, PRELP, RP11-44F14.1, MARVELD3, AL354828.1, PANO1, RP11-23E10.4, RNF207, APOBEC3F, CHDH, GHR,
RFTN2, TAC4, MFAP1P1, SH2D3A, CST8, TTC16, STAC2, ADAMTS4, FAM227A, ZNF774, GTF2IRD2, CPT1C, RPL7P9, EEF1A1P11, GALNT9, SUGP1, RP11-44D5.1, CYP27C1, TINAGL1, EEF1A1P14, RPLP0P2, RPL7P23, RP11-617J18.1, CPAMD8, DMWD,
DOCK8-AS1, EML1, WDR31, HFE, RP11-347C12.3, BMP7, SLC16A10, AGMAT, KIR3DX1, PSMD10P2, IYD, LRRC56, BNIP3P28, GPLD1, SERF1A, DBP, SLC25A16, IL17RD, RP4-609E1.2, RPS11P7, GPX2, MDS2, OTUD6A, AC005086.3, PROSER3
